Organism: Homo sapiens
Source: Enrichr library Rummagene signatures
Set type: gene sets mined from supplementary tables of open-access papers
Resource: https://rummagene.com/

Labelled up (228):
ABCA9, ACTA2, ADAMTSL3, AGTPBP1, ANAPC11, ANG, ANKRD7, ANP32E, ARID4A, ASL, ATAD5, ATOH7, ATP2B1, ATRX, ATXN2L, BAIAP2, BAZ2A, BCL3, BEND6, BTN2A1, BTN2A2, BTN2A3P, CARMIL1, CASP3, CCDC191,
CCL18, CCL3, CCL3L1, CCL3L3, CCN2, CCN5, CCNT2, CD300A, CD69, CDADC1, CEACAM3, CEACAM4, CELF5, CFAP206, CHST1, CHTF8, CILP, CNTNAP5, CNTROB, COL13A1, COL16A1, COL6A3, CRHR2, CSH1, CSH2,
CSHL1, CST7, CT55, CTNNB1, CTNND1, CXCR2, DACH1, DEFB116, DERPC, DIDO1, DIP2A, DSTYK, EBAG9, ECPAS, EGR3, ERAP1, EXOSC1, F11R, FAM209A, FAM209B, FBXW5, FCN1, FCN2, FCRL3, FCRL5,
FDXACB1, FLVCR1, FLYWCH1, FRAS1, FSBP, GEMIN8, GH1, GH2, GRIPAP1, GTF2A1, HDAC10, HDAC11, HELLS, HLA-DOA, HOXB6, HPS1, IER3, IFFO2, IGFBPL1, IKZF5, IL25, ING4, INHBB, INPP4A, IRAK1BP1,
ITGA11, ITM2B, JUN, KCNAB2, KCND3, KLF7, KLHL29, KSR2, LDLRAP1, LGALS9, LGALS9B, LGALS9C, LIMK2, LMTK1, LRRC1, LRRC45, LRTOMT, LSR, LTA, LTF, LYPD4, MATCAP1, MECP2, MPEG1, MUC4,
MXI1, NDN, NEDD1, NEDD4L, NEDD9, NEFL, NF2, NFATC2IP, NFATC3, NHSL2, NLE1, NLRP3, NR1D2, NSD3, NSL1, NTN5, OLA1, OR10AD1, OSBPL7, PCIF1, PCSK4, PEX10, PILRB, PLEKHN1, PPARD,
PPFIA1, PPL, PRKG1, RAD18, RAMP2, RASGRP4, RBBP9, RBM15B, RDM1, RGS17, RTN4RL1, S100A13, SAMD10, SERPINB2, SERPINE1, SHPRH, SLC12A8, SLC8A3, SNCA, SOCS3, SORCS1, SOX30, SP100, SPAST, SPRN,
SPRY1, SPTBN4, SREBF2, ST3GAL5, STX18, SUV39H2, SV2B, TAFA3, TBC1D22A, THADA, THYN1, TICAM1, TNFAIP3, TOMT, TREML1, TRIM13, TRIM43, TRIM43B, TRIM49, TRIM49B, TRIM49C, TRIM49D1, TRIM49D2, TRIM50, TRIM51,
TRIM51G, TRIM64, TRIM64B, TRIM64C, TRIM77, TRMT61A, TSC1, UBE2A, UBE2I, USP2, USP30, UVRAG, VAX2, VWA1, VWA3A, WIPF2, WTIP, WWOX, ZC3H11A, ZC3H11B, ZC3H12A, ZFR2, ZFYVE16, ZNF112, ZNF580,
ZNF607, ZNF654, ZNF771

Set: PMC8634188-2020 254987 DEBOER TABLE SUPPL.xlsx-2 Fold Up-2 Fold Up In At Least 2 Groups
Study: PMC8634188
